positive regulation of mitotic spindle elongation
Drosophila melanogaster, Gene Ontology annotations

Any process that activates or increases the frequency, rate or extent of mitotic spindle elongation.

Identifier: GO:1902846
Synonyms: positive regulation of spindle elongation during mitosis; up regulation of mitotic spindle elongation; up regulation of spindle elongation during mitosis; up-regulation of mitotic spindle elongation; up-regulation of spindle elongation during mitosis; upregulation of mitotic spindle elongation
Parent terms: is a regulation of mitotic spindle elongation; is a positive regulation of mitotic sister chromatid segregation
Regulates: positively regulates mitotic spindle elongation
Aspect: biological process
Evidence codes: IMP mutant phenotype

Genes annotated directly (1):
- Moe (Moesin): involved in, IMP PMID:23857773
